Organism: Homo sapiens
Source: Alliance of Genome Resources disease annotations
Evidence codes: IAGP association of genotype and phenotype

Associated genes (1):
- SERPINB6 (serpin family B member 6): implicated, IAGP

Disease: autosomal recessive nonsyndromic deafness 91
An autosomal recessive nonsyndromic deafness that has material basis in mutation in the SERPINB6 gene on chromosome 6p25.
Identifier: DOID:0110536
Synonyms: autosomal recessive deafness 91; autosomal recessive nonsyndromic hearing loss 91; DFNB91; SERPINB6 autosomal recessive nonsyndromic deafness; SERPINB6-RELATED CONDITION
Parent terms: is a autosomal recessive nonsyndromic deafness
